# motor neuron apoptotic process

Organism: Bos taurus
Source: Gene Ontology annotations
Aspect: biological process
Evidence codes: IBA biological aspect of ancestor; IEA electronic annotation

Any apoptotic process in a motor neuron, an efferent neuron that passes from the central nervous system or a ganglion toward or to a muscle and conducts an impulse that causes movement.

Genes annotated directly (4):
- ATF2 (activating transcription factor 2): involved in, IEA
- FAS (Fas cell surface death receptor): involved in, IBA
- NR3C1 (nuclear receptor subfamily 3 group C member 1): involved in, IEA
- VPS54 (VPS54 subunit of GARP complex): involved in, IEA

Identifier: GO:0097049
Synonyms: motoneuron apoptosis
Parent terms: is a neuron apoptotic process
